# transcription regulator complex (GO:0005667)

Organism: Homo sapiens
Source: miEAA, GO Annotations indirect mature

microRNAs (1647):
hsa-miR-4694-3p, hsa-miR-647, hsa-miR-548b-5p, hsa-miR-1237-5p, hsa-miR-4442, hsa-miR-561-5p, hsa-miR-760, hsa-miR-7157-5p, hsa-miR-4747-3p, hsa-miR-6511a-3p, hsa-miR-6881-3p, hsa-miR-577, hsa-miR-877-3p, hsa-miR-6851-5p, hsa-miR-548ao-3p, hsa-miR-150-3p, hsa-miR-4470, hsa-miR-203a-5p, hsa-miR-17-5p, hsa-miR-590-3p, hsa-miR-4300, hsa-miR-5700, hsa-miR-499b-5p, hsa-miR-450b-5p, hsa-miR-6744-3p,
hsa-miR-1307-3p, hsa-miR-875-5p, hsa-miR-539-5p, hsa-miR-548l, hsa-miR-4775, hsa-miR-6870-3p, hsa-miR-8081, hsa-miR-1324, hsa-miR-129-2-3p, hsa-miR-7855-5p, hsa-miR-600, hsa-miR-6760-5p, hsa-miR-99a-5p, hsa-miR-19b-1-5p, hsa-miR-7107-3p, hsa-miR-6848-3p, hsa-miR-125b-1-3p, hsa-miR-376a-3p, hsa-miR-6762-3p, hsa-miR-193a-5p, hsa-miR-6799-3p, hsa-miR-200a-5p, hsa-miR-759, hsa-miR-21-3p, hsa-miR-4638-3p,
hsa-miR-4713-5p, hsa-miR-3124-3p, hsa-miR-3143, hsa-miR-4645-3p, hsa-miR-548t-5p, hsa-miR-32-3p, hsa-miR-548ah-5p, hsa-miR-4675, hsa-miR-7160-3p, hsa-miR-3612, hsa-miR-595, hsa-miR-4761-5p, hsa-miR-555, hsa-miR-4703-3p, hsa-miR-383-5p, hsa-miR-4732-3p, hsa-miR-4275, hsa-miR-5571-5p, hsa-miR-22-3p, hsa-miR-4724-3p, hsa-miR-200c-3p, hsa-miR-223-3p, hsa-miR-4302, hsa-miR-4641, hsa-miR-6746-5p,
hsa-miR-3190-3p, hsa-miR-7-2-3p, hsa-miR-138-2-3p, hsa-miR-3144-3p, hsa-miR-2681-5p, hsa-miR-4515, hsa-miR-1197, hsa-miR-1252-3p, hsa-miR-6515-3p, hsa-miR-1343-3p, hsa-miR-548am-3p, hsa-miR-3128, hsa-miR-613, hsa-miR-410-3p, hsa-miR-6507-3p, hsa-miR-550a-3-5p, hsa-miR-146a-3p, hsa-miR-6505-5p, hsa-miR-625-5p, hsa-miR-548ac, hsa-miR-6133, hsa-miR-25-5p, hsa-miR-548au-3p, hsa-miR-6789-5p, hsa-miR-199a-3p,
hsa-miR-23a-3p, hsa-miR-6502-5p, hsa-miR-4756-5p, hsa-miR-4482-5p, hsa-miR-125b-5p, hsa-miR-500b-3p, hsa-miR-2467-5p, hsa-miR-6782-3p, hsa-miR-150-5p, hsa-miR-619-5p, hsa-miR-218-5p, hsa-miR-33b-5p, hsa-miR-129-1-3p, hsa-miR-204-3p, hsa-miR-3157-5p, hsa-miR-6869-5p, hsa-miR-766-5p, hsa-miR-29c-3p, hsa-miR-4749-5p, hsa-miR-627-3p, hsa-miR-6738-3p, hsa-miR-4524a-5p, hsa-miR-6079, hsa-miR-6811-3p, hsa-miR-6747-5p,
hsa-miR-4507, hsa-miR-4711-5p, hsa-miR-1976, hsa-miR-500a-5p, hsa-miR-6773-3p, hsa-miR-6769a-5p, hsa-miR-5010-5p, hsa-miR-378h, hsa-miR-214-3p, hsa-miR-4717-5p, hsa-miR-6883-3p, hsa-miR-30e-5p, hsa-miR-18a-5p, hsa-miR-6806-5p, hsa-miR-4524b-5p, hsa-miR-1298-5p, hsa-miR-920, hsa-miR-3135b, hsa-miR-29a-3p, hsa-miR-520c-5p, hsa-miR-1470, hsa-miR-151a-5p, hsa-miR-526b-3p, hsa-miR-450b-3p, hsa-miR-3130-5p,
hsa-miR-874-5p, hsa-miR-518c-3p, hsa-miR-424-5p, hsa-miR-6512-5p, hsa-miR-525-3p, hsa-miR-5689, hsa-miR-4660, hsa-miR-5698, hsa-miR-4314, hsa-miR-3136-5p, hsa-miR-6879-5p, hsa-miR-3614-5p, hsa-miR-6788-5p, hsa-miR-5681b, hsa-miR-4752, hsa-miR-8089, hsa-miR-7-1-3p, hsa-miR-4438, hsa-miR-6124, hsa-miR-6728-3p, hsa-miR-6715a-3p, hsa-miR-3668, hsa-miR-3176, hsa-miR-652-5p, hsa-miR-6785-5p,
hsa-miR-1909-5p, hsa-miR-27b-5p, hsa-miR-4800-5p, hsa-miR-6824-5p, hsa-miR-3189-3p, hsa-miR-181b-3p, hsa-let-7f-5p, hsa-miR-548i, hsa-miR-4774-3p, hsa-miR-6871-3p, hsa-miR-4714-5p, hsa-miR-6792-5p, hsa-miR-3125, hsa-miR-4505, hsa-miR-6843-3p, hsa-miR-939-3p, hsa-miR-431-5p, hsa-miR-8085, hsa-miR-4436b-3p, hsa-miR-155-5p, hsa-miR-3661, hsa-miR-4487, hsa-miR-638, hsa-miR-1245a, hsa-miR-580-3p,
hsa-miR-5696, hsa-miR-9500, hsa-miR-3134, hsa-miR-3168, hsa-miR-3121-5p, hsa-miR-484, hsa-miR-377-3p, hsa-miR-5002-3p, hsa-miR-3155b, hsa-miR-1181, hsa-miR-19a-5p, hsa-miR-299-5p, hsa-miR-548ar-5p, hsa-miR-646, hsa-miR-1273h-5p, hsa-miR-6727-3p, hsa-miR-5001-5p, hsa-miR-4517, hsa-miR-4700-5p, hsa-miR-3189-5p, hsa-miR-302c-5p, hsa-miR-15a-5p, hsa-miR-5579-3p, hsa-miR-378a-3p, hsa-miR-410-5p,
hsa-miR-6882-5p, hsa-miR-1261, hsa-miR-300, hsa-miR-4477b, hsa-miR-144-5p, hsa-miR-489-3p, hsa-miR-190a-3p, hsa-miR-4488, hsa-miR-1251-5p, hsa-miR-3664-3p, hsa-miR-4276, hsa-miR-4797-3p, hsa-miR-5787, hsa-miR-4252, hsa-miR-670-3p, hsa-miR-3689c, hsa-miR-7844-5p, hsa-miR-374a-3p, hsa-miR-5692b, hsa-miR-181d-5p, hsa-miR-7109-5p, hsa-miR-330-3p, hsa-miR-548w, hsa-miR-4728-5p, hsa-miR-6757-3p,
hsa-miR-548ae-5p, hsa-miR-6870-5p, hsa-miR-7851-3p, hsa-miR-4436a, hsa-miR-584-3p, hsa-miR-6760-3p, hsa-miR-616-5p, hsa-miR-3121-3p, hsa-miR-200c-5p, hsa-miR-503-5p, hsa-let-7f-2-3p, hsa-miR-506-3p, hsa-miR-4682, hsa-miR-4656, hsa-miR-3116, hsa-miR-3926, hsa-miR-4692, hsa-miR-4531, hsa-miR-219a-1-3p, hsa-miR-1297, hsa-miR-605-5p, hsa-miR-203b-3p, hsa-miR-2467-3p, hsa-miR-483-5p, hsa-miR-3127-5p,
hsa-miR-4765, hsa-let-7b-3p, hsa-miR-5692a, hsa-miR-3180-3p, hsa-miR-6817-3p, hsa-miR-548ah-3p, hsa-miR-4462, hsa-miR-6742-3p, hsa-miR-4441, hsa-miR-4753-3p, hsa-miR-607, hsa-miR-548au-5p, hsa-miR-10a-5p, hsa-miR-6501-5p, hsa-miR-4734, hsa-miR-4525, hsa-miR-3662, hsa-miR-4271, hsa-miR-4435, hsa-miR-769-5p, hsa-let-7a-3p, hsa-miR-452-5p, hsa-miR-3140-3p, hsa-miR-548av-3p, hsa-miR-4266,
hsa-miR-4780, hsa-miR-7113-5p, hsa-miR-224-5p, hsa-miR-19a-3p, hsa-miR-449a, hsa-miR-6769a-3p, hsa-miR-559, hsa-miR-604, hsa-miR-7703, hsa-miR-4745-3p, hsa-miR-656-3p, hsa-miR-4763-3p, hsa-miR-4650-5p, hsa-miR-106b-5p, hsa-miR-4699-5p, hsa-miR-5193, hsa-miR-1285-3p, hsa-miR-7852-3p, hsa-miR-3670, hsa-miR-939-5p, hsa-miR-335-5p, hsa-miR-548p, hsa-miR-888-5p, hsa-miR-10b-5p, hsa-miR-6768-3p,
hsa-miR-7850-5p, hsa-miR-6072, hsa-miR-885-5p, hsa-miR-1233-5p, hsa-miR-5190, hsa-miR-6830-3p, hsa-miR-3940-5p, hsa-miR-30c-5p, hsa-miR-138-5p, hsa-miR-6508-3p, hsa-miR-6769b-5p, hsa-miR-588, hsa-miR-146a-5p, hsa-miR-548z, hsa-miR-1277-5p, hsa-miR-100-5p, hsa-miR-371b-3p, hsa-miR-25-3p, hsa-miR-34a-5p, hsa-miR-6868-5p, hsa-miR-543, hsa-miR-302d-3p, hsa-miR-4650-3p, hsa-miR-1238-5p, hsa-miR-935,
hsa-miR-503-3p, hsa-miR-487a-5p, hsa-miR-802, hsa-miR-4773, hsa-miR-623, hsa-miR-550b-2-5p, hsa-miR-3929, hsa-miR-4701-5p, hsa-miR-4478, hsa-miR-3155a, hsa-miR-6889-3p, hsa-miR-548ae-3p, hsa-miR-4458, hsa-miR-423-3p, hsa-miR-4748, hsa-miR-548j-5p, hsa-miR-4707-5p, hsa-miR-4255, hsa-miR-4273, hsa-miR-548ay-3p, hsa-miR-3529-3p, hsa-miR-200b-5p, hsa-miR-6891-3p, hsa-miR-4421, hsa-miR-6868-3p,
hsa-miR-4778-3p, hsa-miR-5701, hsa-miR-6814-3p, hsa-miR-3138, hsa-miR-4709-3p, hsa-miR-652-3p, hsa-miR-135a-3p, hsa-miR-6883-5p, hsa-miR-1281, hsa-miR-2909, hsa-miR-548s, hsa-miR-887-5p, hsa-miR-6827-3p, hsa-miR-6764-5p, hsa-miR-6862-3p, hsa-miR-1272, hsa-miR-6800-5p, hsa-miR-6512-3p, hsa-miR-3139, hsa-miR-3165, hsa-miR-3186-3p, hsa-miR-6780a-5p, hsa-miR-7150, hsa-miR-6740-3p, hsa-miR-365a-5p,
hsa-miR-372-5p, hsa-miR-676-5p, hsa-miR-3960, hsa-miR-30b-5p, hsa-miR-4480, hsa-miR-6864-5p, hsa-miR-3609, hsa-miR-215-5p, hsa-miR-3174, hsa-miR-34c-3p, hsa-miR-4635, hsa-miR-3185, hsa-miR-4664-5p, hsa-miR-6840-5p, hsa-miR-7847-3p, hsa-miR-4725-3p, hsa-miR-490-3p, hsa-miR-4747-5p, hsa-miR-181a-2-3p, hsa-miR-632, hsa-miR-4291, hsa-miR-548t-3p, hsa-miR-320a-3p, hsa-miR-4697-5p, hsa-miR-933,
hsa-miR-4669, hsa-miR-6892-3p, hsa-miR-125b-2-3p, hsa-miR-200b-3p, hsa-miR-4471, hsa-miR-365a-3p, hsa-miR-181b-2-3p, hsa-miR-548aj-3p, hsa-miR-548d-5p, hsa-miR-1250-3p, hsa-miR-4423-5p, hsa-miR-216b-5p, hsa-miR-6755-5p, hsa-miR-4301, hsa-miR-3912-5p, hsa-miR-126-3p, hsa-miR-4769-3p, hsa-miR-34c-5p, hsa-miR-3529-5p, hsa-miR-1260b, hsa-miR-4498, hsa-miR-320e, hsa-miR-212-5p, hsa-miR-3665, hsa-miR-4268,
hsa-miR-7159-5p, hsa-miR-3688-5p, hsa-miR-7112-5p, hsa-miR-3650, hsa-miR-6127, hsa-miR-3147, hsa-miR-4290, hsa-miR-6749-3p, hsa-miR-363-3p, hsa-miR-6799-5p, hsa-miR-194-5p, hsa-miR-6845-3p, hsa-miR-1827, hsa-miR-612, hsa-miR-877-5p, hsa-miR-7843-5p, hsa-miR-6815-5p, hsa-miR-20a-5p, hsa-miR-6499-3p, hsa-miR-4651, hsa-miR-6731-3p, hsa-miR-6791-5p, hsa-miR-506-5p, hsa-miR-4283, hsa-miR-3152-5p,
hsa-miR-8059, hsa-let-7g-5p, hsa-miR-501-5p, hsa-miR-5699-3p, hsa-let-7c-3p, hsa-miR-302a-5p, hsa-miR-206, hsa-miR-378c, hsa-miR-20a-3p, hsa-miR-7157-3p, hsa-miR-6724-5p, hsa-miR-4284, hsa-miR-194-3p, hsa-miR-4690-5p, hsa-miR-6779-5p, hsa-miR-6753-5p, hsa-miR-4801, hsa-miR-373-5p, hsa-miR-491-3p, hsa-miR-3192-5p, hsa-miR-6841-5p, hsa-miR-195-5p, hsa-miR-1229-5p, hsa-miR-4700-3p, hsa-miR-5583-3p,
hsa-miR-6766-5p, hsa-miR-4672, hsa-miR-4522, hsa-miR-4433b-3p, hsa-miR-3173-5p, hsa-miR-1266-3p, hsa-miR-5587-3p, hsa-miR-3652, hsa-miR-6838-3p, hsa-miR-3199, hsa-miR-211-5p, hsa-miR-6728-5p, hsa-miR-1236-3p, hsa-miR-6893-3p, hsa-miR-96-5p, hsa-miR-487b-5p, hsa-miR-873-5p, hsa-miR-211-3p, hsa-miR-7111-5p, hsa-miR-3940-3p, hsa-miR-8084, hsa-miR-1292-5p, hsa-miR-212-3p, hsa-miR-941, hsa-miR-4684-5p,
hsa-miR-361-5p, hsa-miR-6888-5p, hsa-miR-17-3p, hsa-miR-548ad-5p, hsa-miR-6763-3p, hsa-miR-3675-3p, hsa-miR-3619-5p, hsa-miR-663b, hsa-miR-139-3p, hsa-miR-7110-3p, hsa-miR-30d-3p, hsa-miR-6077, hsa-miR-541-5p, hsa-miR-4422, hsa-miR-507, hsa-miR-514a-5p, hsa-miR-4755-5p, hsa-miR-367-3p, hsa-miR-1205, hsa-miR-92a-2-5p, hsa-miR-4287, hsa-miR-188-5p, hsa-miR-889-3p, hsa-miR-3187-5p, hsa-miR-5589-3p,
hsa-miR-942-5p, hsa-miR-20b-5p, hsa-miR-6736-3p, hsa-miR-1296-5p, hsa-miR-6076, hsa-miR-513c-3p, hsa-let-7b-5p, hsa-miR-6819-3p, hsa-miR-548ab, hsa-miR-3689d, hsa-miR-548e-5p, hsa-miR-3158-5p, hsa-miR-6507-5p, hsa-miR-615-5p, hsa-miR-3169, hsa-miR-7110-5p, hsa-miR-196a-3p, hsa-miR-3942-3p, hsa-miR-105-5p, hsa-miR-548aj-5p, hsa-miR-1231, hsa-miR-2276-3p, hsa-miR-508-5p, hsa-miR-3064-5p, hsa-miR-370-3p,
hsa-miR-328-5p, hsa-miR-4659b-5p, hsa-miR-4715-3p, hsa-miR-6853-5p, hsa-miR-5590-5p, hsa-miR-4446-5p, hsa-miR-374a-5p, hsa-miR-548x-3p, hsa-miR-574-5p, hsa-miR-532-3p, hsa-miR-5680, hsa-miR-4328, hsa-miR-8066, hsa-miR-181c-5p, hsa-miR-1289, hsa-miR-526a-5p, hsa-miR-1303, hsa-miR-1185-2-3p, hsa-miR-106a-3p, hsa-miR-4439, hsa-miR-523-5p, hsa-miR-1234-3p, hsa-miR-520a-5p, hsa-miR-1279, hsa-miR-7106-5p,
hsa-miR-496, hsa-miR-5195-3p, hsa-miR-6750-5p, hsa-miR-548o-3p, hsa-miR-432-5p, hsa-miR-557, hsa-miR-568, hsa-miR-6876-5p, hsa-miR-2116-3p, hsa-miR-631, hsa-miR-4666a-3p, hsa-miR-6833-5p, hsa-miR-98-5p, hsa-miR-143-3p, hsa-miR-4514, hsa-miR-133a-3p, hsa-miR-216a-5p, hsa-miR-5697, hsa-miR-1286, hsa-miR-6848-5p, hsa-miR-6822-5p, hsa-miR-3153, hsa-miR-142-5p, hsa-miR-3127-3p, hsa-miR-6836-3p,
hsa-miR-6849-3p, hsa-miR-6081, hsa-miR-519a-3p, hsa-miR-4474-3p, hsa-miR-3144-5p, hsa-miR-1233-3p, hsa-miR-744-5p, hsa-miR-622, hsa-miR-4731-3p, hsa-miR-4653-3p, hsa-miR-5003-5p, hsa-miR-495-5p, hsa-miR-4258, hsa-miR-6729-3p, hsa-miR-6835-3p, hsa-miR-320c, hsa-miR-4295, hsa-miR-6735-5p, hsa-miR-4779, hsa-miR-6130, hsa-miR-3620-3p, hsa-miR-548q, hsa-miR-7151-3p, hsa-miR-30a-5p, hsa-miR-3667-5p,
hsa-miR-7111-3p, hsa-miR-4445-3p, hsa-miR-4256, hsa-miR-4495, hsa-miR-329-3p, hsa-miR-1914-5p, hsa-miR-642a-3p, hsa-miR-4433a-3p, hsa-miR-148a-3p, hsa-miR-4795-3p, hsa-miR-2355-5p, hsa-miR-4739, hsa-miR-548c-5p, hsa-miR-6797-5p, hsa-miR-660-3p, hsa-miR-4667-5p, hsa-miR-8071, hsa-miR-202-5p, hsa-miR-4644, hsa-miR-4536-5p, hsa-miR-3117-5p, hsa-miR-378e, hsa-miR-943, hsa-miR-5089-5p, hsa-miR-4261,
hsa-miR-29a-5p, hsa-miR-765, hsa-miR-4720-3p, hsa-miR-6830-5p, hsa-miR-140-3p, hsa-miR-374c-5p, hsa-miR-4777-3p, hsa-miR-200a-3p, hsa-miR-4508, hsa-miR-214-5p, hsa-miR-6826-3p, hsa-miR-3620-5p, hsa-miR-124-5p, hsa-miR-628-3p, hsa-miR-5590-3p, hsa-miR-4794, hsa-miR-6737-3p, hsa-miR-26a-1-3p, hsa-miR-3065-5p, hsa-miR-30c-1-3p, hsa-miR-6866-3p, hsa-miR-486-5p, hsa-miR-518d-5p, hsa-miR-548n, hsa-miR-4671-5p,
hsa-miR-6894-3p, hsa-let-7d-5p, hsa-miR-545-5p, hsa-miR-4279, hsa-miR-519c-5p, hsa-miR-6726-5p, hsa-miR-5699-5p, hsa-miR-8057, hsa-miR-551b-5p, hsa-miR-513a-5p, hsa-miR-15a-3p, hsa-miR-1538, hsa-miR-219a-2-3p, hsa-miR-8064, hsa-miR-6784-3p, hsa-miR-615-3p, hsa-miR-4697-3p, hsa-miR-6773-5p, hsa-miR-4676-3p, hsa-miR-29b-1-5p, hsa-miR-4687-5p, hsa-miR-6780b-5p, hsa-miR-6885-5p, hsa-miR-582-5p, hsa-miR-5008-3p,
hsa-miR-301a-5p, hsa-miR-5186, hsa-miR-1910-5p, hsa-miR-891a-3p, hsa-miR-6772-3p, hsa-miR-6878-3p, hsa-miR-4649-3p, hsa-miR-4269, hsa-miR-524-5p, hsa-miR-770-5p, hsa-miR-5702, hsa-miR-3691-3p, hsa-miR-3150a-3p, hsa-miR-5583-5p, hsa-miR-106a-5p, hsa-miR-369-5p, hsa-miR-4693-3p, hsa-miR-5581-3p, hsa-miR-3925-3p, hsa-miR-6776-3p, hsa-miR-192-5p, hsa-miR-561-3p, hsa-miR-7154-3p, hsa-miR-324-5p, hsa-miR-6826-5p,
hsa-miR-548aa, hsa-miR-5581-5p, hsa-miR-590-5p, hsa-miR-4500, hsa-miR-519c-3p, hsa-miR-6890-3p, hsa-miR-6515-5p, hsa-miR-3667-3p, hsa-miR-6878-5p, hsa-miR-23a-5p, hsa-miR-921, hsa-miR-6797-3p, hsa-miR-6884-3p, hsa-miR-711, hsa-miR-518f-5p, hsa-miR-4443, hsa-miR-6872-3p, hsa-miR-4716-3p, hsa-miR-6862-5p, hsa-miR-663a, hsa-miR-6715b-3p, hsa-miR-432-3p, hsa-miR-708-5p, hsa-miR-103a-2-5p, hsa-miR-548as-5p,
hsa-miR-4786-5p, hsa-miR-519b-5p, hsa-miR-3714, hsa-miR-605-3p, hsa-miR-454-3p, hsa-miR-7152-3p, hsa-miR-629-5p, hsa-miR-191-5p, hsa-miR-3978, hsa-miR-376b-3p, hsa-miR-8067, hsa-miR-421, hsa-miR-154-5p, hsa-miR-522-5p, hsa-miR-93-5p, hsa-miR-193b-3p, hsa-miR-1323, hsa-miR-378a-5p, hsa-miR-7849-3p, hsa-miR-1287-3p, hsa-miR-27a-3p, hsa-miR-7152-5p, hsa-miR-4440, hsa-miR-374b-3p, hsa-miR-2113,
hsa-miR-3919, hsa-miR-520a-3p, hsa-miR-6893-5p, hsa-miR-4638-5p, hsa-miR-7975, hsa-miR-4528, hsa-miR-379-5p, hsa-miR-924, hsa-miR-345-3p, hsa-miR-365b-3p, hsa-miR-6787-5p, hsa-miR-4512, hsa-miR-1468-3p, hsa-miR-4534, hsa-miR-8063, hsa-miR-4278, hsa-miR-6859-5p, hsa-miR-7109-3p, hsa-miR-3616-5p, hsa-miR-6789-3p, hsa-miR-23b-5p, hsa-miR-6882-3p, hsa-miR-659-3p, hsa-miR-573, hsa-miR-7108-5p,
hsa-miR-654-5p, hsa-miR-6771-5p, hsa-miR-5187-3p, hsa-miR-4782-5p, hsa-miR-141-5p, hsa-miR-6781-5p, hsa-miR-6836-5p, hsa-miR-6737-5p, hsa-miR-6088, hsa-miR-500b-5p, hsa-miR-519a-5p, hsa-miR-335-3p, hsa-miR-122-5p, hsa-miR-548x-5p, hsa-miR-6500-3p, hsa-miR-4766-5p, hsa-miR-346, hsa-miR-221-5p, hsa-miR-1285-5p, hsa-miR-5586-3p, hsa-miR-217-5p, hsa-miR-1224-3p, hsa-miR-583, hsa-miR-377-5p, hsa-miR-520d-3p,
hsa-miR-33a-5p, hsa-miR-599, hsa-miR-4482-3p, hsa-miR-4731-5p, hsa-miR-4758-5p, hsa-miR-937-5p, hsa-miR-6824-3p, hsa-miR-4758-3p, hsa-miR-6795-3p, hsa-miR-6502-3p, hsa-miR-548at-5p, hsa-miR-6809-5p, hsa-miR-4671-3p, hsa-miR-101-3p, hsa-miR-3120-3p, hsa-miR-761, hsa-miR-23b-3p, hsa-miR-558, hsa-miR-6731-5p, hsa-miR-7853-5p, hsa-miR-339-5p, hsa-miR-6740-5p, hsa-miR-182-5p, hsa-miR-7977, hsa-miR-3976,
hsa-miR-3160-3p, hsa-miR-762, hsa-miR-125a-5p, hsa-miR-548ap-3p, hsa-miR-524-3p, hsa-miR-455-3p, hsa-miR-193a-3p, hsa-miR-522-3p, hsa-miR-2052, hsa-miR-3164, hsa-miR-20b-3p, hsa-miR-892c-5p, hsa-miR-6833-3p, hsa-miR-6865-3p, hsa-miR-514b-3p, hsa-miR-766-3p, hsa-miR-381-3p, hsa-miR-6511b-5p, hsa-miR-345-5p, hsa-miR-132-3p, hsa-miR-3934-3p, hsa-miR-892c-3p, hsa-miR-222-5p, hsa-miR-302e, hsa-miR-586,
hsa-miR-8052, hsa-miR-608, hsa-miR-4757-5p, hsa-miR-6793-5p, hsa-miR-153-5p, hsa-miR-548g-5p, hsa-miR-548b-3p, hsa-miR-6835-5p, hsa-miR-9-3p, hsa-miR-4645-5p, hsa-miR-4797-5p, hsa-miR-18a-3p, hsa-miR-520h, hsa-miR-6090, hsa-miR-548a-5p, hsa-miR-548v, hsa-miR-331-3p, hsa-miR-486-3p, hsa-miR-493-3p, hsa-miR-3681-3p, hsa-miR-4511, hsa-miR-4670-3p, hsa-miR-569, hsa-miR-6134, hsa-miR-3941,
hsa-miR-6734-3p, hsa-miR-4724-5p, hsa-miR-31-5p, hsa-let-7i-5p, hsa-miR-498-5p, hsa-miR-4770, hsa-miR-5693, hsa-miR-6781-3p, hsa-miR-5010-3p, hsa-miR-3151-3p, hsa-miR-1253, hsa-miR-3666, hsa-miR-3921, hsa-miR-3689a-3p, hsa-miR-28-5p, hsa-miR-103a-3p, hsa-miR-1587, hsa-miR-323a-5p, hsa-miR-664b-3p, hsa-miR-139-5p, hsa-miR-4304, hsa-miR-4653-5p, hsa-miR-548y, hsa-miR-9-5p, hsa-miR-203a-3p,
hsa-miR-3162-3p, hsa-miR-369-3p, hsa-miR-4643, hsa-miR-505-3p, hsa-miR-4745-5p, hsa-miR-3196, hsa-miR-6815-3p, hsa-miR-1296-3p, hsa-miR-4768-3p, hsa-miR-3616-3p, hsa-miR-519b-3p, hsa-miR-3145-3p, hsa-miR-5088-5p, hsa-miR-4763-5p, hsa-miR-548ak, hsa-miR-433-5p, hsa-miR-4723-5p, hsa-miR-5588-3p, hsa-miR-3664-5p, hsa-miR-4793-3p, hsa-miR-199b-3p, hsa-miR-4776-3p, hsa-miR-7974, hsa-miR-145-5p, hsa-miR-3681-5p,
hsa-miR-495-3p, hsa-miR-383-3p, hsa-miR-6733-5p, hsa-miR-1225-3p, hsa-miR-425-5p, hsa-miR-4456, hsa-miR-3663-5p, hsa-miR-3140-5p, hsa-miR-153-3p, hsa-miR-5196-5p, hsa-miR-6820-5p, hsa-miR-5000-5p, hsa-miR-448, hsa-miR-6758-5p, hsa-miR-328-3p, hsa-miR-548aw, hsa-miR-6840-3p, hsa-miR-6802-3p, hsa-miR-5197-5p, hsa-miR-510-5p, hsa-miR-513b-3p, hsa-miR-373-3p, hsa-miR-6837-5p, hsa-miR-449b-5p, hsa-miR-7112-3p,
hsa-miR-6775-3p, hsa-miR-4322, hsa-miR-365b-5p, hsa-miR-6793-3p, hsa-miR-601, hsa-miR-6739-5p, hsa-miR-3123, hsa-miR-6739-3p, hsa-miR-616-3p, hsa-miR-6808-5p, hsa-miR-548an, hsa-miR-4297, hsa-miR-8073, hsa-miR-34b-3p, hsa-miR-93-3p, hsa-miR-3613-3p, hsa-miR-215-3p, hsa-miR-3141, hsa-miR-4681, hsa-miR-7160-5p, hsa-miR-3622b-5p, hsa-miR-548bb-5p, hsa-miR-518e-5p, hsa-miR-940, hsa-miR-6871-5p,
hsa-miR-6887-5p, hsa-miR-642a-5p, hsa-miR-6165, hsa-miR-142-3p, hsa-miR-6790-5p, hsa-miR-3157-3p, hsa-miR-92b-3p, hsa-miR-1288-5p, hsa-miR-1252-5p, hsa-miR-4292, hsa-miR-4259, hsa-miR-6769b-3p, hsa-miR-6756-3p, hsa-miR-5002-5p, hsa-miR-185-3p, hsa-miR-936, hsa-miR-199a-5p, hsa-miR-301b-3p, hsa-miR-4695-3p, hsa-miR-525-5p, hsa-miR-650, hsa-miR-4486, hsa-miR-30d-5p, hsa-miR-512-5p, hsa-miR-30e-3p,
hsa-miR-127-3p, hsa-miR-6753-3p, hsa-miR-550a-5p, hsa-miR-4683, hsa-miR-3925-5p, hsa-miR-124-3p, hsa-miR-145-3p, hsa-miR-6504-3p, hsa-miR-664a-3p, hsa-miR-302c-3p, hsa-miR-1178-3p, hsa-miR-3927-3p, hsa-miR-6511b-3p, hsa-miR-205-5p, hsa-miR-519d-5p, hsa-miR-6778-3p, hsa-miR-6794-5p, hsa-miR-8082, hsa-miR-4677-5p, hsa-miR-4668-5p, hsa-miR-6889-5p, hsa-miR-548h-5p, hsa-miR-6828-5p, hsa-miR-4299, hsa-miR-1322,
hsa-miR-466, hsa-miR-371a-5p, hsa-miR-6805-5p, hsa-miR-6715b-5p, hsa-miR-548c-3p, hsa-miR-548av-5p, hsa-miR-4481, hsa-miR-27b-3p, hsa-miR-450a-1-3p, hsa-miR-6851-3p, hsa-miR-3613-5p, hsa-miR-325, hsa-miR-4493, hsa-miR-185-5p, hsa-miR-520d-5p, hsa-miR-183-5p, hsa-miR-579-3p, hsa-miR-301b-5p, hsa-miR-6779-3p, hsa-miR-633, hsa-miR-6885-3p, hsa-miR-4476, hsa-miR-140-5p, hsa-miR-6504-5p, hsa-miR-671-5p,
hsa-miR-4777-5p, hsa-miR-342-5p, hsa-miR-545-3p, hsa-miR-183-3p, hsa-miR-483-3p, hsa-miR-4762-3p, hsa-miR-4698, hsa-miR-1180-5p, hsa-miR-451b, hsa-miR-892b, hsa-miR-3195, hsa-miR-552-3p, hsa-miR-874-3p, hsa-miR-198, hsa-miR-3161, hsa-miR-429, hsa-miR-1184, hsa-miR-494-3p, hsa-miR-326, hsa-miR-329-5p, hsa-miR-4668-3p, hsa-miR-4685-3p, hsa-miR-2276-5p, hsa-miR-580-5p, hsa-miR-1183,
hsa-miR-205-3p, hsa-miR-6756-5p, hsa-miR-5682, hsa-miR-449c-5p, hsa-miR-6751-5p, hsa-miR-5008-5p, hsa-miR-6071, hsa-miR-1287-5p, hsa-miR-5685, hsa-miR-1267, hsa-miR-3916, hsa-miR-6795-5p, hsa-miR-661, hsa-miR-4492, hsa-miR-6777-5p, hsa-miR-30a-3p, hsa-miR-1304-3p, hsa-miR-4516, hsa-miR-5089-3p, hsa-miR-4469, hsa-miR-3119, hsa-miR-655-3p, hsa-miR-98-3p, hsa-miR-6820-3p, hsa-miR-4496,
hsa-miR-6813-3p, hsa-miR-378d, hsa-miR-7515, hsa-miR-1972, hsa-miR-3646, hsa-miR-146b-3p, hsa-miR-6506-5p, hsa-miR-128-3p, hsa-miR-4472, hsa-miR-6511a-5p, hsa-miR-302b-3p, hsa-miR-512-3p, hsa-miR-1226-3p, hsa-miR-221-3p, hsa-miR-33a-3p, hsa-miR-6754-5p, hsa-miR-6126, hsa-miR-7702, hsa-miR-665, hsa-miR-6516-5p, hsa-miR-3154, hsa-miR-670-5p, hsa-miR-186-5p, hsa-miR-371b-5p, hsa-miR-181a-5p,
hsa-miR-30c-2-3p, hsa-miR-3177-5p, hsa-miR-570-3p, hsa-miR-548az-5p, hsa-miR-3178, hsa-let-7c-5p, hsa-miR-15b-5p, hsa-miR-4316, hsa-miR-3679-3p, hsa-miR-6825-5p, hsa-miR-527, hsa-miR-24-3p, hsa-miR-5011-5p, hsa-miR-6787-3p, hsa-miR-564, hsa-miR-4784, hsa-miR-5004-3p, hsa-miR-4783-5p, hsa-miR-944, hsa-miR-2114-5p, hsa-miR-4767, hsa-miR-4665-5p, hsa-miR-3945, hsa-miR-323b-3p, hsa-miR-513a-3p,
hsa-miR-3674, hsa-miR-6827-5p, hsa-miR-5000-3p, hsa-miR-378f, hsa-miR-1908-5p, hsa-miR-5584-3p, hsa-miR-6764-3p, hsa-miR-6803-5p, hsa-miR-6880-5p, hsa-miR-16-1-3p, hsa-miR-7153-3p, hsa-miR-3118, hsa-miR-4723-3p, hsa-miR-488-5p, hsa-miR-4457, hsa-miR-4475, hsa-miR-532-5p, hsa-miR-6819-5p, hsa-miR-4632-5p, hsa-miR-6832-3p, hsa-miR-4451, hsa-miR-4722-3p, hsa-miR-7159-3p, hsa-miR-6722-3p, hsa-miR-21-5p,
hsa-miR-134-5p, hsa-miR-6810-5p, hsa-miR-3202, hsa-miR-2115-3p, hsa-miR-155-3p, hsa-miR-1293, hsa-miR-186-3p, hsa-miR-3657, hsa-miR-4294, hsa-miR-4288, hsa-miR-4652-5p, hsa-miR-320b, hsa-miR-4533, hsa-miR-4753-5p, hsa-miR-362-3p, hsa-miR-1227-5p, hsa-miR-3180-5p, hsa-miR-3180, hsa-miR-19b-3p, hsa-miR-4743-5p, hsa-miR-6866-5p, hsa-miR-6770-5p, hsa-miR-4311, hsa-miR-635, hsa-miR-6089,
hsa-miR-5585-3p, hsa-miR-5695, hsa-miR-4721, hsa-miR-196b-5p, hsa-miR-6783-3p, hsa-miR-2682-3p, hsa-miR-4695-5p, hsa-miR-6818-5p, hsa-miR-4446-3p, hsa-miR-548am-5p, hsa-miR-6720-5p, hsa-miR-1825, hsa-miR-188-3p, hsa-miR-541-3p, hsa-miR-6129, hsa-miR-130b-5p, hsa-miR-4659a-5p, hsa-miR-5087, hsa-miR-548as-3p, hsa-miR-593-3p, hsa-miR-6881-5p, hsa-miR-642b-3p, hsa-miR-4673, hsa-miR-4502, hsa-miR-6838-5p,
hsa-miR-6884-5p, hsa-miR-19b-2-5p, hsa-miR-7158-3p, hsa-let-7f-1-3p, hsa-miR-654-3p, hsa-miR-7845-5p, hsa-miR-4319, hsa-miR-26b-5p, hsa-miR-4267, hsa-miR-651-3p, hsa-miR-32-5p, hsa-miR-7-5p, hsa-miR-6774-5p, hsa-miR-1301-3p, hsa-miR-520b-3p, hsa-miR-6808-3p, hsa-miR-520c-3p, hsa-miR-1909-3p, hsa-miR-34b-5p, hsa-miR-8054, hsa-miR-548ap-5p, hsa-miR-196a-5p, hsa-miR-8076, hsa-miR-129-5p, hsa-miR-544a,
hsa-miR-29b-3p, hsa-miR-4265, hsa-miR-6877-3p, hsa-miR-216a-3p, hsa-miR-148b-5p, hsa-miR-6768-5p, hsa-miR-518a-5p, hsa-miR-3129-3p, hsa-miR-2117, hsa-miR-7108-3p, hsa-miR-4804-3p, hsa-miR-8072, hsa-miR-6846-5p, hsa-miR-452-3p, hsa-miR-128-1-5p, hsa-miR-2277-5p, hsa-miR-192-3p, hsa-miR-548bb-3p, hsa-miR-6796-3p, hsa-miR-1225-5p, hsa-miR-511-5p, hsa-miR-6812-5p, hsa-miR-5681a, hsa-miR-3934-5p, hsa-miR-642b-5p,
hsa-miR-1301-5p, hsa-miR-1343-5p, hsa-miR-718, hsa-miR-3179, hsa-miR-4741, hsa-miR-302a-3p, hsa-miR-3617-3p, hsa-miR-324-3p, hsa-miR-4727-3p, hsa-miR-769-3p, hsa-miR-6829-5p, hsa-miR-3922-3p, hsa-miR-4260, hsa-miR-4795-5p, hsa-miR-505-5p, hsa-miR-504-3p, hsa-miR-548g-3p, hsa-miR-4468, hsa-miR-6513-5p, hsa-miR-519e-5p, hsa-miR-3611, hsa-miR-758-3p, hsa-miR-204-5p, hsa-miR-3678-3p, hsa-miR-497-5p,
hsa-miR-8062, hsa-miR-320d, hsa-miR-4262, hsa-miR-708-3p, hsa-miR-4796-3p, hsa-miR-630, hsa-miR-764, hsa-miR-34a-3p, hsa-miR-4323, hsa-miR-362-5p, hsa-miR-3122, hsa-miR-519d-3p, hsa-miR-1305, hsa-miR-664a-5p, hsa-miR-222-3p, hsa-miR-149-5p, hsa-miR-6722-5p, hsa-miR-26b-3p, hsa-miR-648, hsa-miR-4310, hsa-miR-8055, hsa-miR-6132, hsa-miR-548h-3p, hsa-miR-7114-3p, hsa-miR-6086,
hsa-miR-26a-5p, hsa-miR-148b-3p, hsa-miR-6747-3p, hsa-miR-526b-5p, hsa-miR-7704, hsa-miR-4690-3p, hsa-miR-372-3p, hsa-miR-130a-3p, hsa-miR-516b-5p, hsa-miR-4257, hsa-miR-889-5p, hsa-miR-6809-3p, hsa-miR-4764-3p, hsa-miR-1288-3p, hsa-miR-337-3p, hsa-miR-4465, hsa-miR-4483, hsa-miR-143-5p, hsa-miR-596, hsa-miR-6895-3p, hsa-miR-552-5p, hsa-miR-130b-3p, hsa-miR-4447, hsa-miR-5100, hsa-miR-3183,
hsa-miR-4646-5p, hsa-miR-6778-5p, hsa-miR-122b-5p, hsa-miR-4270, hsa-miR-4425, hsa-miR-1910-3p, hsa-miR-1271-3p, hsa-miR-4264, hsa-miR-548aq-5p, hsa-miR-3187-3p, hsa-miR-7158-5p, hsa-miR-571, hsa-miR-3158-3p, hsa-miR-1208, hsa-miR-92a-1-5p, hsa-miR-2682-5p, hsa-miR-1299, hsa-miR-6721-5p, hsa-miR-4789-5p, hsa-miR-6858-5p, hsa-miR-4428, hsa-miR-603, hsa-miR-4768-5p, hsa-miR-6814-5p, hsa-miR-16-2-3p,
hsa-miR-4460, hsa-miR-514a-3p, hsa-miR-6869-3p, hsa-miR-4791, hsa-miR-657, hsa-miR-548a-3p, hsa-miR-6510-5p, hsa-miR-4704-5p, hsa-miR-370-5p, hsa-miR-128-2-5p, hsa-miR-5187-5p, hsa-miR-6860, hsa-miR-3913-5p, hsa-miR-938, hsa-miR-4464, hsa-miR-6802-5p, hsa-miR-4729, hsa-miR-1185-5p, hsa-miR-548aq-3p, hsa-miR-767-5p, hsa-miR-4755-3p, hsa-miR-1245b-3p, hsa-miR-340-5p, hsa-miR-491-5p, hsa-miR-6771-3p,
hsa-miR-5584-5p, hsa-miR-6847-5p, hsa-miR-4696, hsa-miR-5007-3p, hsa-miR-3151-5p, hsa-miR-585-5p, hsa-miR-6508-5p, hsa-miR-4510, hsa-miR-361-3p, hsa-miR-1911-3p, hsa-miR-195-3p, hsa-miR-3201, hsa-miR-301a-3p, hsa-miR-5582-3p, hsa-miR-3910, hsa-miR-6073, hsa-miR-4771, hsa-miR-6849-5p, hsa-miR-548j-3p, hsa-miR-520f-5p, hsa-miR-485-5p, hsa-miR-4429, hsa-miR-6842-5p, hsa-miR-5591-5p, hsa-miR-3117-3p,
hsa-miR-550b-3p, hsa-miR-6783-5p, hsa-miR-4722-5p, hsa-miR-4719, hsa-miR-2110, hsa-miR-16-5p, hsa-miR-4658, hsa-miR-5703, hsa-miR-1291, hsa-miR-1185-1-3p, hsa-miR-4799-5p, hsa-miR-6875-3p, hsa-miR-548f-5p, hsa-miR-3606-3p, hsa-miR-6839-3p, hsa-miR-6816-5p, hsa-miR-3659, hsa-miR-6874-3p, hsa-miR-6792-3p, hsa-miR-1249-5p, hsa-miR-1264, hsa-miR-4420, hsa-miR-2115-5p, hsa-miR-4449, hsa-miR-6867-3p,
hsa-miR-374b-5p, hsa-miR-548at-3p, hsa-miR-6817-5p, hsa-miR-4485-5p, hsa-miR-3133, hsa-miR-6794-3p, hsa-miR-656-5p, hsa-miR-138-1-3p, hsa-miR-8079, hsa-miR-3977, hsa-miR-137-3p, hsa-miR-1-3p, hsa-miR-6807-5p, hsa-miR-517-5p, hsa-miR-550a-3p, hsa-miR-340-3p, hsa-miR-3692-3p, hsa-miR-28-3p, hsa-miR-6873-3p, hsa-miR-619-3p, hsa-miR-4707-3p, hsa-miR-3148, hsa-miR-3680-3p, hsa-miR-6763-5p, hsa-miR-504-5p,
hsa-miR-5706, hsa-miR-95-5p, hsa-miR-4708-3p, hsa-miR-1275, hsa-miR-6831-5p, hsa-miR-3173-3p, hsa-miR-4306, hsa-miR-6844, hsa-miR-125a-3p, hsa-miR-30b-3p, hsa-miR-3973, hsa-miR-4789-3p, hsa-miR-8083, hsa-miR-520e-3p, hsa-miR-6748-3p, hsa-miR-6742-5p, hsa-miR-6867-5p, hsa-miR-515-5p, hsa-miR-184, hsa-miR-101-5p, hsa-miR-18b-5p, hsa-miR-4685-5p, hsa-miR-6514-5p, hsa-miR-4749-3p, hsa-miR-3129-5p,
hsa-miR-4778-5p, hsa-miR-520g-3p, hsa-miR-1244, hsa-miR-510-3p, hsa-miR-5196-3p, hsa-miR-3156-3p, hsa-miR-574-3p, hsa-let-7e-5p, hsa-miR-885-3p, hsa-miR-3920, hsa-miR-5688, hsa-miR-1321, hsa-miR-6865-5p, hsa-miR-7156-5p, hsa-miR-422a, hsa-miR-4484, hsa-miR-548o-5p, hsa-miR-1915-3p, hsa-miR-4742-5p, hsa-miR-4318, hsa-miR-4691-5p, hsa-miR-149-3p, hsa-miR-6852-5p, hsa-let-7a-5p, hsa-miR-4699-3p,
hsa-miR-3922-5p, hsa-miR-4282, hsa-miR-3191-3p, hsa-miR-4537, hsa-miR-4434, hsa-miR-488-3p, hsa-miR-6891-5p, hsa-miR-548d-3p, hsa-miR-4750-3p, hsa-miR-4253, hsa-miR-323a-3p, hsa-miR-4286, hsa-miR-296-5p, hsa-miR-548k, hsa-miR-5692c, hsa-miR-4667-3p, hsa-miR-4277, hsa-miR-378b, hsa-miR-6842-3p, hsa-miR-4772-3p, hsa-miR-6741-3p, hsa-miR-10a-3p, hsa-miR-181b-5p, hsa-miR-7978, hsa-miR-6856-5p,
hsa-miR-624-3p, hsa-miR-922, hsa-miR-378i, hsa-miR-5690, hsa-miR-338-5p, hsa-miR-1228-5p, hsa-miR-4736, hsa-miR-6828-3p, hsa-miR-6752-5p, hsa-miR-8485, hsa-miR-296-3p, hsa-miR-196b-3p, hsa-miR-7113-3p, hsa-miR-591, hsa-miR-4760-3p, hsa-miR-144-3p, hsa-miR-653-3p, hsa-miR-6811-5p, hsa-miR-4430, hsa-miR-3689b-3p, hsa-miR-92a-3p, hsa-miR-1227-3p, hsa-miR-1258, hsa-miR-3163, hsa-miR-6887-3p,
hsa-miR-4689, hsa-miR-375-3p, hsa-miR-1247-3p, hsa-miR-1228-3p, hsa-miR-5580-5p, hsa-miR-3175, hsa-miR-618, hsa-miR-5006-3p, hsa-miR-1207-5p, hsa-miR-4467, hsa-miR-4296, hsa-miR-199b-5p, hsa-miR-4706, hsa-miR-572, hsa-miR-4489, hsa-miR-548ay-5p, hsa-miR-6872-5p, hsa-miR-6873-5p, hsa-miR-4272, hsa-miR-3150b-3p, hsa-miR-342-3p, hsa-miR-5189-5p
